Organism: Homo sapiens
Source: Harmonizome
Protein domains predicted for gene products based on sequence similarity to known domain signatures

## RyR/IP3R Homology associated domain
Genes: ITPR1, ITPR2, ITPR3, RYR1, RYR2, RYR3

## Phosphoribosyl pyrophosphate synthetase, conserved site
Genes: PRPS1, PRPS1L1, PRPS2

## Ubiquitin-activating enzyme repeat
Genes: UBA1, UBA2, UBA3, UBA6, UBA7

## Erythrocyte band 7 integral membrane protein (Stomatin)
Genes: STOM

## Aspartyl/glutamyl-tRNA(Asn/Gln) amidotransferase, C subunit
Genes: GATC

## EGF-containing fibulin-like extracellular matrix protein 2
Genes: EFEMP2

## Voltage-dependent calcium channel, T-type, alpha-1 subunit
Genes: CACNA1G, CACNA1H, CACNA1I

## Cas1p 10 TM acyl transferase domain
Genes: CASD1

## V-set and transmembrane domain-containing protein 2-like protein
Genes: VSTM2L

## FAM175 family, BRISC complex, Abro1 subunit
Genes: ABRAXAS2

## Copper amine oxidase, C-terminal
Genes: AOC1, AOC2, AOC3

## Coiled-coil domain-containing protein 149-A
Genes: CCDC149

## Translin, N-terminal
Genes: TSN, TSNAX

## Interleukin-2
Genes: IL2

## Lymphocyte antigen 6 complex locus protein G6d/G6f
Genes: LY6G6D, LY6G6F

## Root UVB sensitive family
Genes: RUSF1

## S-adenosyl-L-methionine dependent methyltransferase, Mett10D, predicted
Genes: METTL16

## TM140 protein family
Genes: TMEM140

## Wnt-1 protein
Genes: WNT1

## Glycine cleavage T-protein-like, N-terminal
Genes: AMT, DMGDH, IBA57, PDPR, SARDH

## MT-A70-like
Genes: METTL14, METTL3, METTL4

## Microtubule-associated protein 1A/1B light chain 3C
Genes: MAP1LC3C

## Methylthioribulose-1-phosphate dehydratase
Genes: APIP

## GHMP kinase N-terminal domain
Genes: FCSK, GALK1, GALK2, MVD, MVK

## Tumour necrosis factor ligand 10/11
Genes: TNFSF10, TNFSF11

## Vps53-like, N-terminal
Genes: VPS53

## Ribose-5-phosphate isomerase, type A, subgroup
Genes: RPIA

## Zinc finger, DBF-type
Genes: DBF4, DBF4B, ZDBF2

## Voltage gated sodium channel, alpha-11 subunit
Genes: SCN11A

## DNA helicase, DnaB-like, C-terminal
Genes: TWNK


Collection: InterPro Predicted Protein Domain Annotations
